protein folding
Escherichia coli K-12, Gene Ontology annotations

The process of assisting in the covalent and noncovalent assembly of single chain polypeptides or multisubunit complexes into the correct tertiary structure.

Identifier: GO:0006457
Parent terms: is a cellular process; part of protein maturation
Child terms with annotated genes: 'de novo' protein folding (1); protein refolding (14)
Aspect: biological process
Evidence codes: EXP inferred from experiment; IBA biological aspect of ancestor; IDA direct assay; IEA electronic annotation; IMP mutant phenotype

Genes annotated directly (22):
- ppiD (periplasmic folding chaperone): involved in, IDA PMID:20920237; IBA
- dsbB (protein thiol:quinone oxidoreductase DsbB): involved in, IEA; IBA
- surA (chaperone SurA): involved in, IMP PMID:8626309; IMP PMID:8985185; IEA; IBA
- dnaK (chaperone protein DnaK): involved in, IDA PMID:9103205; IEA
- groL (chaperonin GroEL): acts upstream of or within, IMP PMID:2573517 | involved in, IDA PMID:14517228; IEA; IBA
- elyC (envelope biogenesis factor): acts upstream of or within, IMP PMID:30012727
- ppiB (peptidyl-prolyl cis-trans isomerase B): involved in, IMP PMID:27306110; IDA PMID:27868330; IEA
- dsbG (protein sulfenic acid reductase and chaperone DsbG): involved in, IDA PMID:10788443; IDA PMID:30012727; IBA
- yidC (membrane protein insertase YidC): involved in, IMP PMID:18456666
- spy (ATP-independent periplasmic chaperone): involved in, IDA PMID:21317898
- ybgP (putative fimbrial chaperone YbgP): acts upstream of or within, IMP PMID:20345943 | involved in, IBA
- tig (trigger factor): involved in, EXP PMID:10458167; IDA PMID:24812405; IDA PMID:9009267; IEA
- degP (periplasmic serine endoprotease DegP): acts upstream of or within, IMP PMID:10319814
- fklB (peptidyl-prolyl cis-trans isomerase FklB): involved in, IMP PMID:22989269; IEA
- dsbC (protein disulfide isomerase DsbC): involved in, IDA PMID:10391895; IBA
- skp (periplasmic chaperone Skp): acts upstream of or within, IMP PMID:10455120 | involved in, IDA PMID:12509434; IBA
- htpG (chaperone protein HtpG): acts upstream of or within, IMP PMID:10931286 | involved in, IEA; IBA
- IF-2: involved in, IDA PMID:10625618; IDA PMID:30916323
- hdeA (periplasmic acid stress chaperone HdeA): involved in, IDA PMID:10623550
- fimC (type 1 fimbriae periplasmic chaperone): involved in, IDA PMID:10859353; IBA
- groS (cochaperonin GroES): acts upstream of or within, IMP PMID:2573517 | involved in, IDA PMID:14517228; IDA PMID:2192863; IEA; IBA
- dnaJ (chaperone protein DnaJ): acts upstream of or within, IDA PMID:7559385 | involved in, IDA PMID:9103205; IEA

Genes annotated directly: involved in, IEA (14):
bipA, cbpA, clpX, dmsD, fkpA, fliT, grpE, hscA, hscB, Hsp33, nrdA, ppiA, secB, torD

Genes annotated directly: involved in, IBA (9):
- elfD (putative fimbrial chaperone ElfD)
- sfmC (putative fimbrial chaperone SfmC)
- yadV (putative fimbrial chaperone YadV)
- ycbF (putative fimbrial chaperone YcbF)
- yehC (putative fimbrial chaperone YehC)
- yfcS (putative fimbrial chaperone YfcS)
- yhcA (putative fimbrial chaperone YhcA)
- yqiH (putative fimbrial chaperone YqiH)
- yraI (putative fimbrial chaperone YraI)

Complexes and other annotated entities (1):
- GroEL-GroES complex: involved in, IDA PMID:14517228

Further genes annotated to more specific terms (7):
ClpB95 cnoX fkpB hscC slyD yajL yegD
